UST (Homo sapiens): relations recorded in MSigDB transcription factor motif sets

UST has its expression controlled by EGR1; EGR2; EGR3; FOXF2; LEF1; MAZ; MEIS1; NKX2-1; SP1; TCF3; TFAP2A; TFAP2C.